Disease: Bardet-Biedl syndrome 20
Species: Drosophila melanogaster
Database: Alliance of Genome Resources disease annotations
Description: A Bardet-Biedl syndrome that is characterized by rod-cone dystrophy, postaxial polydactyly, truncal obesity, renal anomalies, and learning disability, as well as hypogonadism in males and genital abnormalities in females and that has material basis in homozygous mutation in the IFT172 gene on chromosome 2p23.
Identifier: DOID:0081009
Synonyms: BBS20
Parent terms: is a Bardet-Biedl syndrome
Evidence codes: IEA electronic annotation

Associated genes (1):
- Oseg2 (Outer segment 2): implicated via orthology, IEA based on IFT172 (Hsa)
